# FOXA2 (forkhead box A2) (part 11 of 11)

Organism: Homo sapiens
Source: UniBind robust binding sites
Method: ChIP-seq peaks with a well-placed motif match, within 1000 bases of a transcription start site; from most of the collection's experiments

Genes with a site, most supported first, continued:
AC113370.1, AC113355.1, LINC02103, ENSG00000249226, AC099517.1, AC026433.1, DROSHA, AC022447.2, AC022447.1, MIR579, TARS1, AC034232.2, ENSG00000250914, SLC45A2, ENSG00000250767, C1QTNF3, ENSG00000290548, IL7R, ENSG00000251591, MIR580, SLC1A3, WDR70, ENSG00000248216, ENSG00000248539, AC034226.1,
EGFLAM, CFAP53P1, LINC00604, LOC105374736, AC114977.1, RPL37, FBXO4, RPSAP38, AC025171.5, ENSG00000278487, NNT, ENSG00000248092, FGF10, FGF10-AS1, HCN1, ISL1, ISL1-DT, LOC105379196, PELO, ITGA1, PELO-AS1, RPL17P21, ENSG00000286048, RPL13AP13, ENSG00000285831,
FST, ENSG00000265421, ENSG00000226810, ENSG00000240535, MAP3K1, SETD9, MIER3, ENSG00000233943, LNCBRM, PGAM1P1, GAPT, ENSG00000240412, ENSG00000276214, ENSG00000276233, LOC105378998, ENSG00000217416, HTR1A, RNF180, RN7SL169P, SHISAL2B, ENSG00000269961, ERBIN, SREK1, ENSG00000250313, LOC101928819,
RPL21P55, LINC02219, ENSG00000248884, AC010273.2, CENPH, ENSG00000280187, CDK7, LOC101928924, GTF2H2C, AC145141.2, ENSG00000285804, PTCD2, MRPS27, ENSG00000244061, ZNF366, AC063979.2, AC008972.1, LOC105379030, ENSG00000272525, RNU7-196P, NSA2, GFM2, FAM169A, ENSG00000271714, AC116337.4,
ENSG00000242198, SV2C, ENSG00000248127, ENSG00000254893, SNORA47, PDE8B, DMGDH, BHMT2, RPL7AP32, MTX3, TRMT112P2, FAM151B-DT, FAM151B, RPL7P24, ENSG00000251450, ACOT12, LOC124901020, LOC105379051, SCARNA18, RN7SKP295, RNU6-448P, AC114928.1, ENSG00000250253, AC117522.2, RPL10AP9,
ENSG00000288569, ENSG00000289184, MEF2C-AS2, ENSG00000288740, ENSG00000249514, AC093281.1, ARRDC3, AC093298.2, ENSG00000249776, ENSG00000251361, ENSG00000289274, MIR2277, ENSG00000287180, ENSG00000249353, SLF1, KIAA0825, ENSG00000249175, FABP5P5, ENSG00000289337, AC008906.2, ERAP1, ENSG00000251513, AC008883.3, ENSG00000249135, RNU6-402P,
RPS9P3, MTCYBP22, MTATP6P2, MTCO3P22, FAM174A, FAM174A-DT, ENSG00000249495, LOC101930276, ENSG00000251026, RNU1-140P, AC099520.2, EFNA5, AC008871.1, ENSG00000248867, AC091917.2, AC091917.1, MIR548F3, LOC124900207, ENSG00000270779, ENSG00000251627, TSLP, AC008572.1, ENSG00000250728, ENSG00000290027, LINC02200,
ENSG00000258864, ENSG00000232633, KCNN2, TRIM36, CCT5P1, ENSG00000249249, AP3S1, RNU6-644P, DTWD2, RNU6-373P, RNU6-701P, RPL21P58, ENSG00000251135, LOC102467226, ENSG00000249600, SNX2, PPIC, ENSG00000249400, ENSG00000288766, ENSG00000250862, AC016556.1, AC025465.3, AC113398.2, AC109464.1, ALDH7A1,
AC011416.3, ENSG00000249577, SLC12A2, SLC12A2-DT, SLC27A6, MIR4460, ENSG00000290020, ENSG00000279370, CDC42SE2, ENSG00000275939, ACSL6-AS1, IL4, SEPTIN8, LOC105379178, RPL6P15, ENSG00000288758, ENSG00000250564, ENSG00000280420, C5orf24, MTCYBP18, MTND6P4, MTND4LP30, MTND4P12, MTND3P25, ENSG00000263963,
DCANP1, MIR5692C1, IL9, AC002428.1, ENSG00000250159, NME5, SNORD63B, SLC23A1, MZB1, DNAJC18, ENSG00000286403, AC008667.1, PURA, IGIP, ENSG00000254363, CYSTM1, ANKHD1, ANKHD1-DT, ANKHD1-EIF4EBP3, SRA1, VTRNA1-3, LOC100421074, PCDHA8, PCDHA13, ENSG00000278901,
ENSG00000288892, AC244517.1, PCDHB6, PCDHB14, ENSG00000279983, AC005618.1, PCDHGB1, AC005618.3, DIAPH1-AS1, RELL2, HDAC3, AC005753.1, PCDH1, AC005740.4, ENSG00000254099, NDFIP1, ENSG00000289306, ENSG00000279679, RNU7-156P, LOC105378209, AC008652.1, ENSG00000250972, ENSG00000213488, PRELID2, PLAC8L1,
TCERG1, RNA5SP196, AC011373.1, SPINK1, C5orf46, ENSG00000249834, SPINK7, SH3TC2, MIR584, SH3TC2-DT, GRPEL2, ENSG00000285736, ENSG00000275871, MIR143, ENSG00000230551, LOC124901221, MIR378A, ENSG00000251583, HMGXB3, TIGD6, CSF1R, ENSG00000286331, ATP6V1G1P5, ENSG00000253897, SPARC,
GLRA1, LINC01933, GALNT10, CIR1P1, AC010476.2, ENSG00000253370, GARIN3, ITK, CYFIP2, ENSG00000253653, FNDC9, AC008676.1, NIPAL4, ENSG00000285868, ADAM19, THG1L, LSM11, CLINT1, AC025437.4, AC025437.5, AC025437.2, EBF1, LINC02202, RNU4ATAC2P, PTTG1,
LINC02159, MRPL57P6, AC010291.1, LOC100419716, AC008662.1, ENSG00000253236, AC008601.1, ENSG00000254187, TENM2, AC008705.2, ENSG00000253861, MIR103A1, MIR103B1, LOC124901131, MIR378E, ENSG00000249601, ENSG00000253213, TLX3, ENSG00000275038, LOC105377727, LOC101928093, AC110011.1, AC008429.3, RPL26L1, RPL26L1-AS1,
SNORA74B, ENSG00000289493, RNA5SP200, MIR8056, LOC102724551, ENSG00000248929, MSX2, ENSG00000251670, MIR4634, ENSG00000270839, RNU6-226P, CPLX2, OR1X1P, ENSG00000251458, ENSG00000290935, AC139491.8, CLTB, FAF2, GPRIN1, AC113391.1, LINC01574, ENSG00000270706, RGS14, PFN3, ENSG00000246334,
DBN1, ENSG00000271681, COL23A1, ZNF354A, AACSP1, ENSG00000274813, GRM6, ZNF354C, HNRNPH1, RPS8P7, RNU1-17P, AC022413.2, ENSG00000249287, LINC01962, ENSG00000250222, SNORD96A, ENSG00000233937, AC008443.8, LINC03066, ENSG00000280916, SERPINB1, LOC124906551, TUBB2A, ENSG00000270477, PRP4K,
AL138831.1, FAM217A, TEX56P, AL162718.3, ENSG00000270695, CDYL-AS1, RPL34P16, NRN1, MIR7853, MIR5683, ENSG00000279368, AL031123.2, SSR1, ENSG00000219375, TXNDC5, AL359378.1, MIR5689HG, MIR5689, SYCP2L, ERVFRD-1, ENSG00000233656, RNU1-64P, THAP12P5, AL357518.1, ADTRP,
LOC101928253, LINC02530, RANBP9, MCUR1, CD83, LOC105374943, RNU6-793P, JARID2-AS1, ENSG00000289953, ENSG00000282024, ENSG00000289863, SUMO2P13, NUP153, ENSG00000272269, KDM1B, MIR548A1, LNC-LBCS, ENSG00000287404, AL512380.1, RPL6P18, RNU6-391P, GPLD1, ARMH2, RN7SL334P, ENSG00000219681,
SCGN, ENSG00000290217, ENSG00000217408, H1-1, ENSG00000224447, H4C4, H2AC9P, H4C6, RNU6-502P, VN1R12P, VN1R13P, RNU2-62P, H4C9, ENSG00000290032, ZNF204P, AL009179.3, LINC01012, GPR89P, ENSG00000218069, ENSG00000217862, H4C13, H3C12, AL121944.1, ZSCAN16, AL358933.1,
ZSCAN16-AS1, ZSCAN9, ZKSCAN4, ZKSCAN3, ENSG00000219262, COX8CP1, ENSG00000233366, OR2W1-AS1, OR2J3, MAS1LP1, HLA-H, HLA-A, ENSG00000229390, TRIM31, TRIM26, ENSG00000236603, C6orf136, RPL7P4, ENSG00000237923, PSORS1C1, TCF19, CCHCR1, ENSG00000255899, ZDHHC20P2, MICA,
ENSG00000288587, MICB-DT, ENSG00000256851, ENSG00000219797, DDX39B-AS1, LTB, AIF1, ENSG00000227198, MIR4646, VWA7, HSPA1A, HSPA1L, SNORD52, TNXB, ATF6B, FKBPL, MIR6721, TAP2, ENSG00000250264, HLA-DMB, HLA-DMA, ENSG00000248993, HLA-DPB1, HCG25, ENSG00000289975,
VPS52, RPS18, PHF1, CUTA, SYNGAP1, PACSIN1, ENSG00000286550, TCP11, ENSG00000288747, ENSG00000237719, STK38, RNU1-88P, ENSG00000285888, C6orf89, ENSG00000226976, CMTR1, CCDC167, ENSG00000279942, BTBD9, RN7SL465P, LOC100128655, ENSG00000231276, DAAM2, MOCS1, TUBBP9,
TDRG1, RNU6-250P, OARD1, TREM2, RNA5SP207, MDFI, FRS3, CIMIP3, GUCA1ANB-GUCA1A, ENSG00000237107, UBR2, TBCC, GNMT, PEX6, ENSG00000245261, ZNF318, RNU6-1113P, XPO5, MRPS18A, AL136131.2, MYMX, AARS2, ENPP4, AL035701.1, ENSG00000225730,
CD2AP, RN7SKP116, RPL27AP7, ENSG00000216835, DEFB133, AL135908.1, TFAP2B, ENSG00000225613, TRAM2-AS1, ENSG00000220377, GSTA12P, GSTA1, ENSG00000291036, RN7SK, AL512347.1, RNU6-464P, LRRC1, ENSG00000220725, FO680682.1, KHDRBS2, ENSG00000218274, RPL7AP34, HNRNPDP2, AL646090.2, AL606923.2,
ADGRB3, ENSG00000230910, ENSG00000262803, AL096709.1, LOC105377853, MIR4282, KHDC1-AS1, ENSG00000243501, EIF3EP1, ENSG00000226840, ENSG00000290002, CGAS, ENSG00000289286, ENSG00000217268, COL12A1, HMGB1P39, ENSG00000238156, ENSG00000217680, ENSG00000285401, RNA5SP209, ENSG00000230309, LOC100419073, AL132875.3, AK4P5, AL359715.1,
ENSG00000279022, AL359693.1, LINC01526, AL034347.1, LINC01611, ENSG00000219604, TBX18-AS1, ENSG00000216523, KRT18P64, ENSG00000214460, ENSG00000220831, HTR1E, ENSG00000111850, ENSG00000279616, ENSG00000234426, GABRR1, RRAGD, ENSG00000287789, ENSG00000289988, ENSG00000288085, AL391336.1, RNU4-70P, RPS7P8, GPR63, NDUFAF4,
ENSG00000289501, MCHR2, MCHR2-AS1, ENSG00000213177, ENSG00000216378, ENSG00000220695, GRIK2, AL590608.1, AL357315.1, ENSG00000271099, LIN28B-AS1, ENSG00000290011, AL022067.1, RNU6-344P, RNU6-117P, ENSG00000276620, ENSG00000234206, RPL23AP50, ENSG00000279398, ENSG00000271608, ENSG00000228976, RNY3P11, SMPD2, PPIL6, ZBTB24-DT,
GPR6, ENSG00000287268, DDO, ENSG00000217041, RNU6-957P, CDK19, GTF3C6, FCF1P5, LINC02527, Z99289.2, Z99289.3, ENSG00000216723, ENSG00000219619, FRK, COL10A1, ENSG00000218428, TSPYL4, ENSG00000234117, RN7SKP51, ROS1, ENSG00000169075, ENSG00000219784, RNU2-8P, HSF2, AL354936.1,
HEY2-AS1, RN7SKP56, HINT3, RNF146, RNA5SP217, MTCL3, ENSG00000255330, ENSG00000281248, AL355581.1, RPL21P67, RNU4-18P, MIR548H5, CCN2, MOXD1, RPS12, RN7SL408P, ENSG00000220378, MIR3662, ENSG00000236703, MIR548A2, AL049552.1, LOC124901408, AL023284.4, ENSG00000220660, RN7SKP299,
MAP3K5-AS1, RPL35AP3, ARFGEF3, ENSG00000220600, AL031772.1, LOC100129554, LINC02941, ENSG00000288714, MIR4465, RPS18P10, ENSG00000236822, AL355337.1, AL023584.2, HYMAI, LOC100131041, ENSG00000289851, STXBP5, LOC105378044, AL359382.2, RN7SL234P, TAB2, ZC3H12D, RNU7-3P, ENSG00000220848, AL078581.2,
LATS1, LOC645967, CCT7P1, RAET1E-AS1, ENSG00000216906, RAET1G, ENSG00000215094, ENSG00000213091, AL355497.2, AL078582.2, AL078582.1, ENSG00000226193, MYCT1, AL080276.2, OPRM1, AL357075.3, ENSG00000288520, SCAF8, MIR1202, ENSG00000233044, TMEM242, ENSG00000271040, SNX9-AS1, AL360169.2, ENSG00000218226,
SYTL3, ENSG00000226032, SNORA29, MAS1, SLC22A1, ENSG00000276960, LOC112267969, ENSG00000217557, PACRG-AS3, AL136225.1, Z97205.2, Z97205.1, ENSG00000216624, AL627443.3, SFT2D1, LOC100289495, ENSG00000291286, HPAT5, LOC441179, LINC01558, AFDN, FRMD1, LOC107986550, LOC101929460, BX322234.2,
WDR27, ENSG00000285733, AL354892.3, LINC00242, AL078605.1, ENSG00000287883, LINC03014, LINC03015, AC093627.7, LOC105375118, ADAP1, MIR339, NUDT1, GNA12, AC073316.2, SDK1, SDK1-AS1, RBAK, RBAK-RBAKDN, AC006483.2, RN7SL556P, ZDHHC4, LOC124901582, ZNF12, CCZ1B,
ENSG00000236712, RNU6-534P, LOC124901860, VWDE, LOC107986768, ENSG00000271253, AC011287.2, AC011287.1, ENSG00000213875, ENSG00000225816, AC006458.1, LOC105375166, LINC02587, AC006041.1, ANKMY2, TSPAN13, AGR3, ENSG00000236318, PRPS1L1, MIR1302-6, MIR3146, POLR1F, AC004543.1, GIRGL, ITGB8,
LOC124900239, SP8, ENSG00000285592, IL6, SNHG26, AK3P3, RNU7-143P, ENSG00000232553, ENSG00000231328, AC003044.1, SUMO2P14, ENSG00000234999, NPVF, AC004129.3, AC005100.1, LINC03007, HNRNPA2B1, ENSG00000226059, ENSG00000214869, HOXA2, AC004080.4, ENSG00000277469, ENSG00000213783, ENSG00000286478, AC004549.1,
JAZF1, ENSG00000234336, CPVL-AS1, TMSB4XP3, ENSG00000225264, DPY19L2P3, WIPF3, SCRN1, AC007036.3, MIR550A1, MIR550B1, ENSG00000281039, ENSG00000290103, MINDY4, ENSG00000250424, GHRHR, ADCYAP1R1, SNX2P2, FLJ20712, ENSG00000289089, AC007652.1, ENSG00000232736, ENSG00000228770, ENSG00000234457, ANLN,
AC007349.3, SFRP4, EPDR1, TRGV11, TRGVB, ENSG00000231916, POU6F2, RALA, ENSG00000237251, LOC100422519, ENSG00000233225, ENSG00000175741, MPLKIP, INHBA-AS1, STK17A, UBE2D4, DBNL, ENSG00000288746, MIR6837, MIR6838, NPC1L1, PPIA, ENSG00000230160, ENSG00000289251, AC073968.2,
LINC03209, LOC105375268, LINC03211, PKD1L1-AS1, C7orf57, ENSG00000286995, VWC2, LOC124900240, AC009468.2, ENSG00000235454, AC092848.1, LINC01445, LANCL2, ENSG00000223475, LOC643348, SNORA15, CHCHD2, NUPR2, ENSG00000223559, LINC02848, AC092634.4, ENSG00000286456, ENSG00000182722, ENSG00000152926, ENSG00000239985,
CCT6A3P, LOC100533634, CCT6P1, LINC03006, CCT6A2P, SNORA15B-2, ENSG00000205596, GTF2IP9, ENSG00000177418, RABGEF1P1, LOC100419458, RNU6-229P, CT66, NSUN5, LAT2, GTF2IRD1, AC211433.2, CASTOR2, ENSG00000235090, ENSG00000227038, ENSG00000289059, ZP3, UPK3B, TMEM60, AC006043.1,
ENSG00000287488, RPL10P11, GNAT3, ENSG00000224059, ENSG00000227785, AC004023.1, DMTF1, DMTF1-AS1, ENSG00000278236, ADAM22, ENSG00000270812, STEAP1, AC002064.1, TVP23CP1, PTP4A1P3, FZD1, MIR1285-1, CDK6, CDK6-AS1, CALCR, ENSG00000225898, TFPI2, ENSG00000234695, ENSG00000278959, COL1A2-AS1,
SGCE, ATP5PBP2, PPP1R9A-AS1, LMTK2, BHLHA15, BRI3, AC093799.1, NPTX2, ENSG00000288889, BUD31, ENSG00000272647, ENSG00000273407, OR2AE1, ZSCAN21, MBLAC1, AC073842.2, PVRIG, SPACDR, MOSPD3, GNB2, GIGYF1, SLC12A9, SLC12A9-AS1, NAT16, DGAT2L7P,
RPSAP46, AC005086.2, ENSG00000290830, MIR548O, RNU6-1136P, NFE4, AC073127.1, ENSG00000233025, DNAJC2, ENSG00000280439, DCAF13P1, CCDC71L, AC004492.1, DNAJB9, THAP5, LINC02903, AC004014.1, AC002386.1, LOC100421901, RPL3P8, AC073326.2, DOCK4-AS1, ENSG00000289630, ENSG00000226962, AC092590.1,
LOC102724434, MET, ENSG00000235945, ENSG00000276100, ENSG00000274344, ENSG00000275054, CFTR, AC002529.1, AC004946.1, TSPAN12, RNU6-517P, ENSG00000213310, ENSG00000227573, ENSG00000223595, AC073323.1, ENSG00000228211, AC006148.1, GPR37, LOC101928357, AC000123.1, ENSG00000279265, ZNF800, GCC1, MIR129-1, GARIN1A,
ENSG00000275106, ENSG00000241573, RNY1P11, SMKR1, ENSG00000288881, LOC105375501, UBE2H, AC087071.2, AC007938.3, TSGA13, RPL31P36, RPS15AP23, LRGUK, ENSG00000227073, NUP205, RPL15P11, ENSG00000231923, LOC124900243, RPS3AP28, UBN2, AC083880.1, KDM7A-DT, RNU6-797P, RNA5SP247, MKRN1,
NDUFB2-AS1, AC005692.1, AC005692.2, TAS2R6P, MTCO1P55, CLEC5A, MGAM, TRBV7-1, TRBV5-3, TRBV11-1, TRBV12-2, TRBV6-5, TRBV11-3, TRBV12-4, TRBV15, TRBV20-1, TRBV23-1, TRBV24-1, TRBV29-1, PRSS1, TRBC2, PIP, TAS2R40, AC073342.2, ENSG00000279223,
OR2Q1P, OR2A5, ENSG00000290815, ENSG00000226592, RN7SL569P, ZNF398, ZNF783, LOC101928733, KRABD3, ENSG00000280149, REPIN1, ZNF775, TRPC6P3, GIMAP6, GIMAP2, KCNH2, NOS3, DRC11L, CRYGN, RHEB, ENSG00000231139, XRCC2, ENSG00000228806, ENSG00000274637, ENSG00000217825,
LOC105375587, AC008060.4, EN2, EN2-DT, CNPY1, AC009403.3, LOC389602, LMBR1, ENSG00000229365, MIR153-2, AC011899.3, MIR595, DYNC2I1, AC136777.1, FAM87A, AC129915.3, ENSG00000289473, AC027251.1, ANGPT2, ENSG00000249898, LOC124901872, ENSG00000233531, FAM66B, FAM86B3P, RN7SL178P,
ENSG00000254367, PPP1R3B, ENSG00000260093, LOC100420053, MIR4286, AF131215.6, AF131215.7, MTMR9, AF131216.4, BLK, LOC105379242, AC107918.5, LINC00681, LOC100419761, LOC105379292, RNU7-153P, SGCZ, ENSG00000253496, RPL9P20, ENSG00000289145, VPS37A, ENSG00000277466, ENSG00000254054, ENSG00000253937, ENSG00000283402,
ENSG00000253335, ENSG00000279858, LOC105379311, GFRA2, FHIP2B, LGI3, AC105206.1, MIR320A, SLC39A14, TNFRSF10C, TNFRSF10D, TNFRSF10A, TNFRSF10A-DT, AC100861.2, CHMP7, R3HCC1, LOC105379327, RNU4-71P, NKX3-1, STC1, AC091185.1, ENSG00000253100, ENSG00000254178, BNIP3L, DPYSL2,
PNMA2, AC090150.2, TRIM35, PTK2B, MIR6843, SCARA3, PBK, LOC100130612, MIR4287, ENSG00000253567, RNA5SP259, ENSG00000259196, LOC107986935, LINC00589, LOC101929470, DCTN6, DCTN6-DT, AC102945.1, GTF2E2, GSR, HIKESHIP3, TEX15, SUMO2P16, RNA5SP263, ENSG00000247134,
ENSG00000287152, UNC5D, AC124067.1, LINC01605, RNU6-607P, RN7SL709P, AC084024.1, RNU6-988P, STAR, ENSG00000289104, ADAM9, ADAM32, IDO1, AC007991.2, RNU6-356P, ENSG00000253396, AC009630.4, ENSG00000271938, SMIM19, AC103843.1, CHRNA6, MIR4469, HOOK3, RNU1-124P, ENSG00000254342,
ENSG00000254070, LOC105375814, ENSG00000254348, ENSG00000253330, RNU6-519P, UBE2V2, ENSG00000233858, ENSG00000253455, CLXN, PPDPFL, AC090539.1, AC012413.1, AC064807.3, ST18-AS3, ENSG00000253924, RB1CC1, ENSG00000288818, ENSG00000248911, ENSG00000244159, AC100821.2, LOC105375840, ENSG00000274310, ENSG00000253114, TGS1, LOC124900263,
AC104350.1, RPL26P26, ENSG00000254103, ENSG00000242970, RNU4-50P, AC105150.1, LOC105375861, ENSG00000251396, CHD7, MIR4470, ENSG00000254119, ENSG00000285971, LOC105375875, AC018953.2, AC069133.1, BHLHE22, CYP7B1, AC104232.3, LOC105375878, RPL31P41, ARMC1, AC055822.1, AC084082.1, TRIM55, PTTG3P,
MCMDC2, CPA6, ENSG00000253964, C8orf34, C8orf34-AS1, ENSG00000254557, MSC-AS1, TRPA1, ENSG00000250979, RDH10, ENSG00000253383, MIR2052HG, AC011632.1, ENSG00000254023, RNU2-54P, ZFHX4-AS1, ENSG00000254352, ENSG00000253919, IL7, ENSG00000285744, ENSG00000261618, MIR5708, RNU2-71P, RN7SL308P, ZNF704,
ENSG00000253677, FABP4, SLC10A5, AC132219.1, AC060765.1, AC011773.1, AC100801.1, MIOXP1, RNA5SP272, ENSG00000250962, AC090578.3, RPSAP74, RIPK2, CALB1, ENSG00000253799, AC104211.4, AC120053.1, AC010834.1, CDH17, ENSG00000254190, ENSG00000253429, MIR3150BHG, MIR3150A, MIR3150B, AC068189.1,
ENSG00000271349, AP003465.2, MTDH, AP002982.2, LAPTM4B, ENSG00000270861, RNU6-703P, AP003467.1, ENSG00000254112, AC107909.2, AC107909.1, COX6C, AC105328.1, ENSG00000221753, AP000424.2, ENSG00000253395, ENSG00000202360, ZNF706, AP001330.5, AP001330.1, ENSG00000253991, RPS12P15, ODF1, ATP6V1C1, AP003550.1,
ENSG00000250929, BAALC, LOC105369147, ENSG00000254644, RPS6P9, AP003471.1, MIR548A3, ENSG00000243939, LINC03084, ZFPM2, AC090802.1, RNA5SP275, PKHD1L1, AC025366.1, LINC01608, AC024996.1, CSMD3, AC055788.1, LOC124902005, AC105177.1, EIF3H, RN7SL228P, ENSG00000253271, AC027419.2, SLC30A8,
RN7SL826P, ENSG00000281641, COLEC10, MIR548AZ, AC021733.2, LOC124902013, TBC1D31, RNU6-875P, NDUFB9, TATDN1, ZNF572, SQLE, SQLE-DT, LINC00861, AC024681.2, AC084116.1, RNU6-869P, LOC105375750, POU5F1B, AC104370.1, LINC02912, MIR1208, ENSG00000254275, ENSG00000224110, KCNQ3,
ENSG00000289906, MTCO1P49, MTND2P7, ZFAT-AS1, ENSG00000276140, ENSG00000278898, RPL23AP56, KCNK9, ENSG00000279766, RNA5SP278, DENND3-AS1, SLC45A4-AS1, AC025839.1, PSCA, LNCOC1, PUF60, ENSG00000287222, RECQL4, LRRC14, C8orf82, AC084125.3, ZNF34, RPL8, MIR6850, ZNF16,
C8orf33, DDX11L5, RPL12P25, RNU6-1073P, AL358053.1, ENSG00000291284, ENSG00000227835, LINC01231, AL353151.2, MTND6P5, MTATP6P11, MTCO3P11, RIC1, INCR1, ERMP1, IL33, TPD52L3, RN7SL25P, ENSG00000237158, AL513412.1, AL161443.1, PTPRD, ENSG00000212829, ENSG00000230365, RNU2-47P,
LOC100130801, MPDZ, AL162386.2, ENSG00000288556, NFIB-AS1, ENSG00000215237, ENSG00000291185, AL450003.1, BNC2-AS1, AL442638.1, ENSG00000231909, GLRX3P1, SNORA30B, HACD4, IFNA17, IFNA5, IFNA20P, KLHL9, IFNA1, LOC124900282, MIR31HG, TUBB8P1, CDKN2B-AS1, AL449423.1, AL357614.1,
ENSG00000284418, LOC105375992, AL513317.1, IZUMO3, AL353811.1, TUSC1, ENSG00000252580, AL356133.2, AL162388.2, ENSG00000230276, MTCO3P30, RNA5SP281, TOPORS, ENSG00000288684, NDUFB6, AL589642.2, AL157884.2, SMU1, SPINK4, NFX1, ANKRD18B, TRBV20OR9-2, PTENP1, PTENP1-AS, AL356489.1,
ENSG00000226801, DCAF12, RNA5SP282, SPMIP6, RN7SKP24, ENSG00000230729, ENHO, AL355377.4, FANCG, ENSG00000244213, CD72, CA9, AL133410.2, NPR2, SPAAR, OR2S1P, GLIPR2, MELK, MIR4475, PAX5, ENSG00000232920, GRHPR, TOMM5, ENSG00000256966, FRMPD1,
RN7SKP171, ARMC8P1, ENSG00000176007, ENSG00000243085, ENSG00000204860, ENSG00000234680, ENSG00000229707, ENSG00000280077, LOC105376060, LOC107984035, LOC124906869, FRG1JP, ENSG00000270236, APBA1, CFAP95, RNU2-5P, SMC5, ENSG00000268364, AL162390.1, ENSG00000224820, GDA, ZFAND5, ENSG00000288865, RPS27AP15, ENSG00000202217,
ENSG00000270954, VPS13A, RNU6-1303P, ENSG00000186940, LNCARSR, TLE1, TLE1-DT, SPATA31D5P, AL162726.1, AL162726.4, ENSG00000278988, AL353774.1, RASEF, AL499602.1, ENSG00000237529, IDNK, QNG1, ENSG00000270166, SLC28A3-AS1, NTRK2, AL354897.1, KIF27P1, ENSG00000165121, ENSG00000289214, ENSG00000231741,
ENSG00000235819, LINC02893, ENSG00000219928, ENSG00000237747, ENSG00000229288, NFIL3, ENSG00000233081, ROR2, MTND4P15, MTND3P23, MTND4LP7, ENSG00000225511, ENSG00000236717, BICD2, ANKRD19P, LOC100419515, FAM120AOS, LINC02603, YRDCP1, FBP1, ENSG00000213761, AL161729.1, RNU2-46P, LOC158434, SLC35D2-HSD17B3,
HABP4, RNU6-798P, ENSG00000289356, AL590705.1, ENSG00000254483, SUGT1P4-STRA6LP, CCDC180, TMOD1, AL445531.1, AL499604.1, ANP32B, ENSG00000224001, GALNT12, LOC124902229, ALG2, ENSG00000271086, ENSG00000230161, ENSG00000270982, TMEM246-AS1, ENSG00000289079, ENSG00000235901, RNA5SP291, NIPSNAP3B, ENSG00000201583, ENSG00000286536,
RALGAPA1P1, ENSG00000279609, AL451140.1, AL807761.3, ENSG00000226825, RNA5SP293, ENSG00000230030, LOC100288416, CTNNAL1, TMEM245, RNU6-1039P, AL135787.1, UGCG, RNU6-855P, RN7SL57P, HSDL2, SNX30-DT, ENSG00000271631, FAM225A, SLC31A2, WDR31, BSPRY, ORM2, AKNA, AL691420.1,
LINC00474, ENSG00000226604, LOC107987014, RN7SKP125, RPL35AP22, BRINP1, FBXW2, B3GALT9, ENSG00000270917, C5, CNTRL, RN7SL181P, LOC645482, OR1J1, SNORD90, ZBTB6, ZBTB26, ENSG00000261094, MIR600, CRB2, ENSG00000237336, ADGRD2, MIR181A2HG, NR6A1, WDR38,
ARPC5L, ENSG00000289285, RN7SL30P, ENSG00000214761, PBX3, MVB12B, AL356309.1, GARNL3, DENRP4, AL445222.1, ZNF79, SNORA65, CFAP157, AK1, ENSG00000234771, SWI5, AL359091.4, TRUB2, COQ4, DYNC2I2, PKN3, SPOUT1, DOLPP1, AL592211.2, CRAT,
ENSG00000179082, LOC105376292, TOR1A, ENSG00000288956, FNBP1, AL136141.1, GPR107, ENSG00000289226, HMCN2, LAMC3, RNU6-881P, PLPP7, SNORD62A, POMT1, MED27, SETX, GTF3C5, LOC105376306, OBP2B, ABO, SARDH, LINC02907, NACC2, GPSM1, NOTCH1,
NALT1, MIR4674, MIR126, CCDC183, LINC02908, MIR3621, NRARP, ENTPD8, EHMT1, MT-TH, MT-TS2, MT-TL2, PPP2R3B, AL732314.6, AL672277.1, P2RY8, LINC00102, CD99, ARSD, ARSH, RNU6-114P, ENSG00000274923, PNPLA4, ENSG00000285679, GOT2P7,
PRPS2, MRPL35P4, ENSG00000235592, LINC01203, RAB9A, ENSG00000289449, BMX, ENSG00000288680, AP1S2, GRPR, CTPS2, ENSG00000222736, LOC101928389, SCML1, LINC01456, CDKL5, RN7SL48P, PHKA2, ENSG00000275800, MAP7D2, AL928596.1, SMS, PHEX, PHEX-AS1, RNU6-266P,
AC004470.1, SUPT20HL1, PDK3, DCAF8L2, AC112495.1, IL1RAPL1, AC003659.1, TASL, GK, ENSG00000277876, ENSG00000231542, ENSG00000271136, ENSG00000225384, CFAP47, RPS15AP40, ENSG00000235510, TSPAN7, ENSG00000288856, RNU7-164P, CXorf38, ENSG00000223714, DDX3X, GPR34, CASK, MAOA,
NDP-AS1, RBM39P1, ENSG00000214018, ENSG00000224054, MIR221, ENSG00000270069, ZNF674-AS1, ZNF674, ENSG00000215284, ENSG00000288759, UBA1, ENSG00000237623, TIMP1, MIR4769, AC244636.3, TBC1D25, RBM3, WAS, RNU6-1056P, AC231533.1, OTUD5, RNU6-722P, ENSG00000288908, TFE3, PLP2,
PPP1R3F, AL158055.1, AC233976.1, GSPT2, LOC100631242, ENSG00000232951, ENSG00000237528, LOC107985659, ENSG00000227329, ENSG00000236571, ENSG00000226110, WNK3, ENSG00000275387, PAGE3, USP51, ENSG00000288739, ENSG00000227486, KLF8, ARHGEF9, MIR1468, ZC4H2, ZC3H12B, BMI1P1, STARD8, EFNB1,
KIF4A, PDZD11, DLG3, NONO, ENSG00000224208, GCNA, RNU6-1078P, PHKA1, NAP1L2, ENSG00000230146, ENSG00000231549, MIR421, MIR374B, MIR374C, ENSG00000277922, SLC16A2, ENSG00000215105, MAGEE2, PBDC1, MIR325HG, RPL7P54, P2RY10, TENT5D, ENSG00000231875, ENSG00000232735,
ENSG00000279437, MIR361, ENSG00000270446, ENSG00000271693, ENSG00000270745, AP2B1P1, FAM133A, NAP1L3, RN7SKP194, KPNB1P1, ENSG00000270308, TSPAN6, NOX1, ARL13A, ENSG00000231643, BTK, RPL36A-HNRNPH2, AL035427.2, Z93943.1, BEX1, RPSAP59, BEX4, AL021308.1, ZCCHC18, NRK,
PWWP3B, RADX, TBC1D8B, MORC4, PRPS1, NCBP2L, ENSG00000225728, COL4A5, ENSG00000237863, ENSG00000289870, GNG5B, PAK3, DCX, RNA5SP512, HMGB3P30, MIR4329, AMOT, ENSG00000288595, ENSG00000270413, RNU6-648P, ENSG00000238223, AGTR2, SLC6A14, KLHL13, ENSG00000270619,
ZCCHC12, ENSG00000214992, SEPTIN6, ENSG00000279601, ENSG00000290164, RHOXF1-AS1, LAMP2, H3P46, AC006144.2, MIR3672, LOC107985645, RNU7-69P, BTG3P1, RPL7AP72, UTP14A, ZNF280C, ENSG00000228089, RAP2C, RAP2C-AS1, RPSAP63, PHF6, RPL36AP54, MIR503, ENSG00000223749, MIR424,
RPS7P12, HMGB3P31, RTL8C, ENSG00000274024, ENSG00000284994, ZNF449, ZNF75D, ENSG00000273988, VGLL1, RNU6-320P, ARHGEF6, SNORD61, RBMX, AL031386.1, MCF2, AC239727.1, SLITRK4, SLITRK2, ENSG00000226388, ENSG00000236337, AFF2, AC002368.1, RN7SKP267, TMEM185A, EOLA2,
EOLA2-DT, MTM1, RNA5SP525, ENSG00000231937, RNU6-764P, GABRA3, NSDHL, ZNF185, TREX2, ENSG00000260081, CCNQ, FLNA, AC245140.3, DNASE1L1, FAM50A, LAGE3, FAM3A, SMIM9, ENSG00000224069, F8, RAB39B, TRPC6P1, ENSG00000270726, ENSG00000237659, TOMM22P2,
ENSG00000232235, ENSG00000290435, ENSG00000286009, TTTY14, ENSG00000230029
